Organism: Caenorhabditis elegans
Source: Gene Ontology annotations
Aspect: biological process
Evidence codes: IBA biological aspect of ancestor; IEA electronic annotation

Genes annotated directly (4):
- Y46E12A.3 (Glutaredoxin domain-containing protein): involved in, IEA
- Y67D8C.22 (G_PROTEIN_RECEP_F1_2 domain-containing protein;LMBR1-like membrane protein): involved in, IEA
- hum-6 (Unconventional myosin heavy chain 6): involved in, IBA
- lhfp-4 (Lipoma HMGIC fusion partner-like 3 protein): involved in, IBA

GO term: sensory perception of sound
The series of events required for an organism to receive an auditory stimulus, convert it to a molecular signal, and recognize and characterize the signal. Sonic stimuli are detected in the form of vibrations and are processed to form a sound.
Identifier: GO:0007605
Synonyms: hearing; perception of sound
Parent terms: is a sensory perception of mechanical stimulus
